microRNA set: neuron fate determination (GO:0048664)
Species: Rattus norvegicus
Database: miEAA, GO Annotations indirect mature

microRNAs (1):
rno-miR-200a-3p
